Organism: Danio rerio
Source: Gene Ontology annotations
Aspect: molecular function
Evidence codes: IBA biological aspect of ancestor; IEA electronic annotation

Genes annotated directly (1):
- dcakd: enables, IEA; IBA

GO term: dephospho-CoA kinase activity
Catalysis of the reaction: 3'-dephospho-CoA + ATP = ADP + CoA + 2 H+.
Identifier: GO:0004140
Parent terms: is a kinase activity; is a phosphotransferase activity, alcohol group as acceptor
